# olefinic compound metabolic process

Organism: Bos taurus
Source: Gene Ontology annotations
Aspect: biological process
Evidence codes: IEA electronic annotation

The chemical reactions and pathways involving an olefinic compound, any compound which contains a carbon-carbon double bond (aka C=C).

Genes annotated directly (1):
- RPE65 (retinoid isomerohydrolase RPE65): involved in, IEA

Further genes annotated to more specific terms (85):
20ALPHA-HSD, A0A3Q1NIN1, ABCA4, ADH1C, ADH7, AKR1B1, AKR1C4, ALDH1A1, ALDH1A3, ALDH8A1, ALOX12, ALOX12B, ALOX12E, ALOX15, ALOX15B, ALOX5, ALOXE3, AWAT2, BCO1, BCO2, CEL, CYP11A1, CYP11B1, CYP17A1, CYP1A1,
CYP1A2, CYP1B1, CYP2B39, CYP2B6, CYP2C23, CYP2C281, CYP2C282, CYP2C87, CYP2C88, CYP2D6, CYP2E1, CYP2F1, CYP2U1, CYP46A1, DAGLA, DAGLB, DGAT1, DGAT2, DHRS3, DHRS4, DHRS7, DHRS9, E1B8U6, EDNRB, EPHX1,
F1MU47, GPX1, GPX4, HSD11B2, HSD17B1, HSD17B6, LIPE, LOC132342107, LOC506594, LOC783879, LOC787628, LRAT, MGST3, PLA2G2F, PLA2G4A, PNLIP, PNPLA2, PNPLA4, PRXL2B, PTGES3, PTGS1, PTGS2, RBP1, RDH10, RDH11,
RDH12, RDH13, RDH14, RDH16, RDH5, RDH8, RETSAT, SDR16C5, SDR9C7, STAT5B

Identifier: GO:0120254
Synonyms: alkene substituted compound metabolic process; alkene substituted compound metabolism
Parent terms: is a metabolic process
Child terms with annotated genes: arachidonate metabolic process (32); aldosterone metabolic process (4); cortisol metabolic process (5); progesterone metabolic process (8); retinol metabolic process (34); retinal metabolic process (11); linoleic acid metabolic process (5); olefinic compound biosynthetic process (4)
